Organism: Mus musculus
Source: Mouse Genome Informatics, Mammalian Phenotype annotations of single-gene genotypes

Genes whose perturbation gives this phenotype (104):
- Gemin4 (gem nuclear organelle associated protein 4): Gemin4<em1(IMPC)Ics>/Gemin4<+>
- Nrxn2 (neurexin II): Nrxn2<em1(IMPC)H>/Nrxn2<em1(IMPC)H>
- Atg7 (autophagy related 7): Atg7<em1(IMPC)Ccpcz>/Atg7<+>
- Serpina1f (serine (or cysteine) peptidase inhibitor, clade A, member 1F): Serpina1f<em1(IMPC)J>/Serpina1f<em1(IMPC)J>
- Cog6 (component of oligomeric golgi complex 6): Cog6<tm1a(EUCOMM)Wtsi>/Cog6<tm1a(EUCOMM)Wtsi>
- Sla2 (Src-like-adaptor 2): Sla2<em1(IMPC)Ccpcz>/Sla2<em1(IMPC)Ccpcz>
- Lratd2 (LRAT domain containing 2): Lratd2<em1(IMPC)Ccpcz>/Lratd2<em1(IMPC)Ccpcz>
- Slc47a1 (solute carrier family 47, member 1): Slc47a1<tm1b(EUCOMM)Wtsi>/Slc47a1<tm1b(EUCOMM)Wtsi>
- Ajap1 (adherens junction associated protein 1): Ajap1<tm1b(EUCOMM)Hmgu>/Ajap1<tm1b(EUCOMM)Hmgu>
- Fgf2 (fibroblast growth factor 2): Fgf2<tm1b(EUCOMM)Wtsi>/Fgf2<tm1b(EUCOMM)Wtsi>
- Usp53 (ubiquitin specific peptidase 53): Usp53<em1(IMPC)Tcp>/Usp53<em1(IMPC)Tcp>
- Pitpnc1 (phosphatidylinositol transfer protein, cytoplasmic 1): Pitpnc1<em1(IMPC)Kmpc>/Pitpnc1<em1(IMPC)Kmpc>
- Eftud2 (elongation factor Tu GTP binding domain containing 2): Eftud2<tm1b(KOMP)Wtsi>/Eftud2<+>
- Or9g4 (olfactory receptor family 9 subfamily G member 4): Or9g4<em1(IMPC)Mbp>/Or9g4<em1(IMPC)Mbp>
- Romo1 (reactive oxygen species modulator 1): Romo1<em1(IMPC)Kmpc>/Romo1<+>
- C1qc (complement component 1, q subcomponent, C chain): C1qc<em1(IMPC)J>/C1qc<em1(IMPC)J>
- Fndc7 (fibronectin type III domain containing 7): Fndc7<tm1.1(KOMP)Vlcg>/Fndc7<tm1.1(KOMP)Vlcg>
- Fam53a (family with sequence similarity 53, member A): Fam53a<em1(IMPC)Ccpcz>/Fam53a<em1(IMPC)Ccpcz>
- Fgf20 (fibroblast growth factor 20): Fgf20<em1(IMPC)Ccpcz>/Fgf20<em1(IMPC)Ccpcz>
- Scamp2 (secretory carrier membrane protein 2): Scamp2<em1(IMPC)J>/Scamp2<em1(IMPC)J>
- Rnf4 (ring finger protein 4): Rnf4<em1(IMPC)Ccpcz>/Rnf4<+>
- Plxnc1 (plexin C1): Plxnc1<em1(IMPC)Mbp>/Plxnc1<em1(IMPC)Mbp>
- Wdr53 (WD repeat domain 53): Wdr53<em1(IMPC)J>/Wdr53<em1(IMPC)J>
- Aim2 (absent in melanoma 2): Aim2<em1(IMPC)Ccpcz>/Aim2<em1(IMPC)Ccpcz>
- Zfp579 (zinc finger protein 579): Zfp579<em1(IMPC)J>/Zfp579<em1(IMPC)J>
- Hs3st3a1 (heparan sulfate (glucosamine) 3-O-sulfotransferase 3A1): Hs3st3a1<tm1(KOMP)Vlcg>/Hs3st3a1<tm1(KOMP)Vlcg>
- Ascl5 (achaete-scute family bHLH transcription factor 5): Ascl5<em1(IMPC)Ccpcz>/Ascl5<em1(IMPC)Ccpcz>
- Rhag (Rh associated glycoprotein): Rhag<em1(IMPC)Ccpcz>/Rhag<em1(IMPC)Ccpcz>
- Lrba (LPS-responsive beige-like anchor): Lrba<em1(IMPC)Wtsi>/Lrba<em1(IMPC)Wtsi>
- Fam163a (family with sequence similarity 163, member A): Fam163a<tm2b(KOMP)Wtsi>/Fam163a<tm2b(KOMP)Wtsi>
- Pax4 (paired box 4): Pax4<tm1b(EUCOMM)Hmgu>/Pax4<+>
- Rab5c (RAB5C, member RAS oncogene family): Rab5c<tm1a(EUCOMM)Wtsi>/Rab5c<+>
- Gtf2a1l (general transcription factor IIA, 1-like): Gtf2a1l<em1(IMPC)J>/Gtf2a1l<em1(IMPC)J>
- Tmprss2 (transmembrane protease, serine 2): Tmprss2<tm2b(EUCOMM)Hmgu>/Tmprss2<tm2b(EUCOMM)Hmgu>
- Dbil5 (diazepam binding inhibitor-like 5): Dbil5<tm1(KOMP)Wtsi>/Dbil5<tm1(KOMP)Wtsi>
- Cyp39a1 (cytochrome P450, family 39, subfamily a, polypeptide 1): Cyp39a1<em1(IMPC)Ccpcz>/Cyp39a1<em1(IMPC)Ccpcz>
- Dnajc30 (DnaJ heat shock protein family (Hsp40) member C30): Dnajc30<tm1.1(KOMP)Vlcg>/Dnajc30<tm1.1(KOMP)Vlcg>
- Hbs1l (Hbs1-like (S. cerevisiae)): Hbs1l<tm1a(KOMP)Wtsi>/Hbs1l<tm1a(KOMP)Wtsi>
- Dcun1d5 (defective in cullin neddylation 1 domain containing 5): Dcun1d5<em1(IMPC)H>/Dcun1d5<em1(IMPC)H>
- Kctd1 (potassium channel tetramerisation domain containing 1): Kctd1<em1(IMPC)J>/Kctd1<em1(IMPC)J>
- Cpb1 (carboxypeptidase B1): Cpb1<tm1.1(KOMP)Vlcg>/Cpb1<tm1.1(KOMP)Vlcg>
- Ferry3 (FERRY endosomal RAB5 effector complex subunit 3): D6Wsu163e<tm1b(EUCOMM)Wtsi>/D6Wsu163e<tm1b(EUCOMM)Wtsi>
- Cxcr2 (C-X-C motif chemokine receptor 2): Cxcr2<tm1a(EUCOMM)Wtsi>/Cxcr2<tm1a(EUCOMM)Wtsi>
- Cdh4 (cadherin 4): Cdh4<tm1b(EUCOMM)Wtsi>/Cdh4<tm1b(EUCOMM)Wtsi>
- Itch (itchy, E3 ubiquitin protein ligase): Itch<tm1b(EUCOMM)Hmgu>/Itch<tm1b(EUCOMM)Hmgu>
- Vps37b (vacuolar protein sorting 37B): Vps37b<em1(IMPC)H>/Vps37b<em1(IMPC)H>
- Bscl2 (BSCL2 lipid droplet biogenesis associated, seipin): Bscl2<tm1b(EUCOMM)Hmgu>/Bscl2<tm1b(EUCOMM)Hmgu>
- Itsn1 (intersectin 1 (SH3 domain protein 1A)): Itsn1<em1(IMPC)H>/Itsn1<em1(IMPC)H>
- Dcaf7 (DDB1 and CUL4 associated factor 7): Dcaf7<tm1b(EUCOMM)Wtsi>/Dcaf7<+>
- Dnah5 (dynein, axonemal, heavy chain 5): Dnah5<tm1b(KOMP)Wtsi>/Dnah5<+>
- Cd276 (CD276 antigen): Cd276<tm2b(EUCOMM)Hmgu>/Cd276<tm2b(EUCOMM)Hmgu>
- Tm9sf4 (transmembrane 9 superfamily member 4): Tm9sf4<tm1a(KOMP)Wtsi>/Tm9sf4<tm1a(KOMP)Wtsi>
- Bcl2l15 (BCLl2-like 15): Bcl2l15<tm1b(EUCOMM)Hmgu>/Bcl2l15<tm1b(EUCOMM)Hmgu>
- Duox2 (dual oxidase 2): Duox2<em1(IMPC)Mbp>/Duox2<em1(IMPC)Mbp>
- Dmd (dystrophin, muscular dystrophy): Dmd<em1(IMPC)Hmgu>/Dmd<em1(IMPC)Hmgu>
- Pcnx2 (pecanex homolog 2): Pcnx2<em1(IMPC)J>/Pcnx2<+>
- Irf8 (interferon regulatory factor 8): Irf8<tm1b(KOMP)Wtsi>/Irf8<tm1b(KOMP)Wtsi>
- Fam221a (family with sequence similarity 221, member A): Fam221a<em1(IMPC)Ccpcz>/Fam221a<em1(IMPC)Ccpcz>
- Kif5c (kinesin family member 5C): Kif5c<tm1dIcs>/Kif5c<+>
- Ap5m1 (adaptor-related protein complex 5, mu 1 subunit): Ap5m1<em1(IMPC)Mbp>/Ap5m1<em1(IMPC)Mbp>
- Ntf5 (neurotrophin 5): Ntf5<tm1b(EUCOMM)Hmgu>/Ntf5<tm1b(EUCOMM)Hmgu>
- Duoxa2 (dual oxidase maturation factor 2): Duoxa2<tm1b(KOMP)Wtsi>/Duoxa2<tm1b(KOMP)Wtsi>
- Tmem60 (transmembrane protein 60): Tmem60<em1(IMPC)Ccpcz>/Tmem60<em1(IMPC)Ccpcz>
- Arpc1b (actin related protein 2/3 complex, subunit 1B): Arpc1b<tm1a(EUCOMM)Wtsi>/Arpc1b<tm1a(EUCOMM)Wtsi>
- Kptn (kaptin): Kptn<tm1a(EUCOMM)Wtsi>/Kptn<tm1a(EUCOMM)Wtsi>
- Slco1b2 (solute carrier organic anion transporter family, member 1b2): Slco1b2<tm1Cdk>/Slco1b2<tm1Cdk> PMID:18296417
- Dsg1c (desmoglein 1 gamma): Dsg1c<em1(IMPC)Mbp>/Dsg1c<em1(IMPC)Mbp>
- Arhgef4 (Rho guanine nucleotide exchange factor 4): Arhgef4<tm1a(KOMP)Wtsi>/Arhgef4<tm1a(KOMP)Wtsi>
- Sirt4 (sirtuin 4): Sirt4<tm1b(EUCOMM)Hmgu>/Sirt4<tm1b(EUCOMM)Hmgu>
- Fas (Fas cell surface death receptor): Fas<lpr>/Fas<lpr>
- Eif3k (eukaryotic translation initiation factor 3, subunit K): Eif3k<em1(IMPC)Hmgu>/Eif3k<+>
- Akr1b8 (aldo-keto reductase family 1, member B8): Akr1b8<tm1.1(KOMP)Vlcg>/Akr1b8<tm1.1(KOMP)Vlcg>
- Pstpip1 (proline-serine-threonine phosphatase-interacting protein 1): Pstpip1<em1(IMPC)Ccpcz>/Pstpip1<em1(IMPC)Ccpcz>
- Lepr (leptin receptor): Lepr<tm1b(EUCOMM)Wtsi>/Lepr<tm1b(EUCOMM)Wtsi>
- Ppbp (pro-platelet basic protein): Ppbp<tm1.1(KOMP)Vlcg>/Ppbp<tm1.1(KOMP)Vlcg>
- Stag3 (STAG3 cohesin complex component): Stag3<tm1e.1(KOMP)Wtsi>/Stag3<tm1e.1(KOMP)Wtsi>
- Mcidas (multiciliate differentiation and DNA synthesis associated cell cycle protein): Mcidas<em2(IMPC)Tcp>/Mcidas<em2(IMPC)Tcp>
- Cldnd2 (claudin domain containing 2): Cldnd2<tm1b(EUCOMM)Hmgu>/Cldnd2<tm1b(EUCOMM)Hmgu>
- Aqp3 (aquaporin 3): Aqp3<tm2b(EUCOMM)Wtsi>/Aqp3<tm2b(EUCOMM)Wtsi>
- Dnaaf2 (dynein, axonemal assembly factor 2): Dnaaf2<tm1.1(KOMP)Vlcg>/Dnaaf2<+>
- Avp (arginine vasopressin): Avp<tm1b(EUCOMM)Wtsi>/Avp<+>
- Gys2 (glycogen synthase 2): Gys2<tm1a(KOMP)Wtsi>/Gys2<tm1a(KOMP)Wtsi>
- Slc12a1 (solute carrier family 12, member 1): Slc12a1<tm1Tkh>/Slc12a1<tm1Tkh> PMID:10779555
- Gse1 (genetic suppressor element 1, coiled-coil protein): Gse1<tm1a(EUCOMM)Wtsi>/Gse1<+>
- Entr1 (endosome associated trafficking regulator 1): Entr1<em1(IMPC)Mbp>/Entr1<em1(IMPC)Mbp>
- Skic2 (SKI2 subunit of superkiller complex): Skic2<tm2b(EUCOMM)Wtsi>/Skic2<+>
- Cep135 (centrosomal protein 135): Cep135<em1(IMPC)J>/Cep135<+>
- Ddx6 (DEAD-box helicase 6): Ddx6<em1(IMPC)Mbp>/Ddx6<+>
- Kcnh6 (potassium voltage-gated channel, subfamily H (eag-related), member 6): Kcnh6<tm1.1(KOMP)Vlcg>/Kcnh6<tm1.1(KOMP)Vlcg>
- Cplx4 (complexin 4): Cplx4<em1(IMPC)H>/Cplx4<em1(IMPC)H>
- Casq1 (calsequestrin 1): Casq1<tm1b(EUCOMM)Wtsi>/Casq1<tm1b(EUCOMM)Wtsi>
- Agpat2 (1-acylglycerol-3-phosphate O-acyltransferase 2): Agpat2<em1(IMPC)Ccpcz>/Agpat2<+>
- Dpm2 (dolichyl-phosphate mannosyltransferase subunit 2, regulatory): Dpm2<tm1b(EUCOMM)Hmgu>/Dpm2<+>
- Syt17 (synaptotagmin XVII): Syt17<tm1b(KOMP)Wtsi>/Syt17<tm1b(KOMP)Wtsi>
- Nsmce1 (NSE1 homolog, SMC5-SMC6 complex component): Nsmce1<em1(IMPC)Wtsi>/Nsmce1<+>
- Aqp1 (aquaporin 1): Aqp1<tm1b(EUCOMM)Wtsi>/Aqp1<tm1b(EUCOMM)Wtsi>
- Lsm8 (LSM8 homolog, U6 small nuclear RNA associated): Lsm8<em1(IMPC)Mbp>/Lsm8<+>
- Vgf (VGF nerve growth factor inducible): Vgf<em1(IMPC)H>/Vgf<em1(IMPC)H>
- Arhgef2 (Rho/Rac guanine nucleotide exchange factor 2): Arhgef2<em1(IMPC)Mbp>/Arhgef2<em1(IMPC)Mbp>
- Acvr1 (activin A receptor, type 1): Acvr1<tm1.1(KOMP)Vlcg>/Acvr1<+>
- Abcd3 (ATP-binding cassette, sub-family D member 3): Abcd3<em1(IMPC)J>/Abcd3<em1(IMPC)J>
- Ccdc18 (coiled-coil domain containing 18): Ccdc18<tm1a(EUCOMM)Wtsi>/Ccdc18<tm1a(EUCOMM)Wtsi>
- Ltk (leukocyte tyrosine kinase): Ltk<em1(IMPC)H>/Ltk<em1(IMPC)H>
- Ift43 (intraflagellar transport 43): Ift43<tm1b(EUCOMM)Hmgu>/Ift43<+>

Phenotype: increased circulating total protein level
total circulating protein level above the normal range
Identifier: MP:0005568
Synonyms: hyperproteinemia
Parent terms: is a abnormal circulating total protein level; is a increased circulating protein level
